PAXIP1 (Homo sapiens): relations recorded in curated interaction databases

PAXIP1 interacts with A2M (IntAct/BioGRID) [PMID 21163940]; AAMP (BioGRID) [PMID 22990118]; AASDHPPT (BioGRID) [PMID 22990118]; ABRAXAS1 (BioGRID) [PMID 22990118]; ACTB (DIP) [PMID 19047629, 19433796]; ALYREF (BioGRID) [PMID 22990118]; ANAPC1 (BioGRID) [PMID 22990118]; ANAPC4 (BioGRID) [PMID 22990118]; ANAPC5 (BioGRID) [PMID 22990118]; ANAPC7 (BioGRID) [PMID 22990118]; APBA1 (BioGRID) [PMID 33961781]; APP (IntAct/BioGRID) [PMID 21163940, 32814053]; AR (IntAct/BioGRID) [PMID 33640491]; ASH2L (IntAct/DIP/BioGRID/HPRD) [PMID 17178841, 17500065, 17925232, 19047629, 19433796, 23508102 and 4 more]; ATM (HPRD) [PMID 15456759]; ATP1B1 (BioGRID) [PMID 22990118]; ATP1B3 (BioGRID) [PMID 22990118]; BABAM1 (BioGRID) [PMID 22990118]; BABAM2 (BioGRID) [PMID 22990118]; BCLAF1 (BioGRID) [PMID 22990118]; BLM (BioGRID) [PMID 17500065, 35831314]; BOD1L1 (BioGRID) [PMID 24981860]; BRCC3 (BioGRID) [PMID 22990118]; BTBD16 (BioGRID) [PMID 22990118]; BTBD6 (BioGRID) [PMID 22990118].
PAXIP1 interacts with BUB3 (BioGRID) [PMID 24981860]; C2orf42 (BioGRID) [PMID 22990118]; C7orf50 (BioGRID) [PMID 22990118]; CABYR (BioGRID) [PMID 22990118]; CAPZA1 (BioGRID) [PMID 22990118]; CAPZB (BioGRID) [PMID 22990118]; CARMIL2 (BioGRID) [PMID 22990118]; CATSPERG (BioGRID) [PMID 22990118]; CBX8 (BioGRID) [PMID 22990118]; CCDC88A (BioGRID) [PMID 22990118]; CCDC97 (IntAct/BioGRID) [PMID 28514442, 33961781]; CCNB2 (IntAct/BioGRID) [PMID 26496610]; CCNDBP1 (BioGRID) [PMID 22990118]; CCNK (BioGRID) [PMID 22990118]; CCT6B (BioGRID) [PMID 22990118]; CD2BP2 (BioGRID) [PMID 22990118]; CD6 (BioGRID) [PMID 33961781]; CDC16 (BioGRID) [PMID 22990118]; CDC20 (BioGRID) [PMID 22990118]; CDC23 (BioGRID) [PMID 22990118]; CDC27 (BioGRID) [PMID 22990118]; CDC5L (BioGRID) [PMID 22990118]; CDK12 (BioGRID) [PMID 22990118]; CDK9 (BioGRID) [PMID 22990118]; CENPU (BioGRID) [PMID 22990118].
PAXIP1 interacts with CFAP107 (BioGRID) [PMID 33961781]; CIAO2B (BioGRID) [PMID 22990118]; CIC (BioGRID) [PMID 29844126]; CIRBP (BioGRID) [PMID 22990118]; CLTC (BioGRID) [PMID 22990118]; CLU (BioGRID) [PMID 21163940]; COMTD1 (BioGRID) [PMID 22990118]; COPE (BioGRID) [PMID 22990118]; CPSF3 (BioGRID) [PMID 22990118]; CSNK1D (IntAct) [PMID 32814053]; CSNK2A1 (BioGRID) [PMID 22990118]; CSNK2B (BioGRID) [PMID 22990118]; CUL3 (BioGRID) [PMID 35563538]; CXXC1 (BioGRID) [PMID 24981860]; CYB5R4 (BioGRID) [PMID 22990118]; DCAF13 (BioGRID) [PMID 22990118]; DCP1A (BioGRID) [PMID 22990118]; DDHD1 (BioGRID) [PMID 33961781]; DDX18 (BioGRID) [PMID 22990118]; DDX23 (BioGRID) [PMID 22990118]; DDX52 (BioGRID) [PMID 22990118]; DIS3L (BioGRID) [PMID 22990118]; DKC1 (BioGRID) [PMID 22990118]; DNAJA1 (BioGRID) [PMID 22990118]; DNAJB11 (BioGRID) [PMID 22990118].
PAXIP1 interacts with DPY30 (IntAct/DIP/BioGRID) [PMID 17178841, 17500065, 19047629, 24981860]; DRG1 (BioGRID) [PMID 22990118]; DYNC2H1 (BioGRID) [PMID 22990118]; DYNLL2 (BioGRID) [PMID 33961781]; EBNA1BP2 (BioGRID) [PMID 22990118]; ECSIT (IntAct/BioGRID) [PMID 21163940]; EIF2S2 (BioGRID) [PMID 22990118]; EIF3H (BioGRID) [PMID 22990118]; EIF3I (BioGRID) [PMID 22990118]; EIF5B (BioGRID) [PMID 22990118]; ELAVL1 (BioGRID) [PMID 19322201]; ELF5 (IntAct/BioGRID) [PMID 35140242]; EMD (BioGRID) [PMID 22990118]; EN1 (IntAct/BioGRID) [PMID 35140242]; EP300 (BioGRID) [PMID 11940591]; EPB41L3 (BioGRID) [PMID 21163940]; ERF (BioGRID) [PMID 22990118]; ERG (IntAct/BioGRID) [PMID 35140242]; ERH (BioGRID) [PMID 22990118]; ESR2 (BioGRID) [PMID 29509190]; ETS1 (IntAct/BioGRID) [PMID 35140242]; ETV4 (IntAct/BioGRID) [PMID 35140242]; FAHD1 (BioGRID) [PMID 22990118]; FBLN5 (BioGRID) [PMID 22990118]; FBXW7 (BioGRID) [PMID 36395886].
PAXIP1 interacts with FEN1 (BioGRID) [PMID 22990118]; FEV (IntAct/BioGRID) [PMID 35140242]; FMO2 (BioGRID) [PMID 22242598]; FOS (IntAct/BioGRID) [PMID 35140242]; FOXA1 (BioGRID) [PMID 27926873]; FOXI1 (IntAct/BioGRID) [PMID 35140242]; FOXL1 (IntAct/BioGRID) [PMID 35140242]; FUCA1 (BioGRID) [PMID 22990118]; G3BP1 (BioGRID) [PMID 22990118]; GATA1 (IntAct/BioGRID) [PMID 35140242]; GATA2 (IntAct/BioGRID) [PMID 35140242]; GATA3 (IntAct/BioGRID) [PMID 35140242]; GCLC (BioGRID) [PMID 22990118]; GCM1 (IntAct/BioGRID) [PMID 35140242]; GOLGA2 (IntAct/BioGRID) [PMID 29568061]; GPATCH4 (BioGRID) [PMID 22990118]; GPKOW (BioGRID) [PMID 22990118]; GTF3C5 (BioGRID) [PMID 22990118]; H1-10 (BioGRID) [PMID 22990118]; H2AX (IntAct/BioGRID) [PMID 22064073]; H3C1 (BioGRID) [PMID 17925232]; H3C10 (BioGRID) [PMID 17925232]; H3C11 (BioGRID) [PMID 17925232]; H3C12 (BioGRID) [PMID 17925232]; H3C2 (BioGRID) [PMID 17925232].
PAXIP1 interacts with H3C3 (BioGRID) [PMID 17925232]; H3C4 (BioGRID) [PMID 17925232]; H3C6 (BioGRID) [PMID 17925232]; H3C7 (BioGRID) [PMID 17925232]; H3C8 (BioGRID) [PMID 17925232]; H4C1 (BioGRID) [PMID 30804502]; H4C11 (BioGRID) [PMID 30804502]; H4C12 (BioGRID) [PMID 30804502]; H4C13 (BioGRID) [PMID 30804502]; H4C14 (BioGRID) [PMID 30804502]; H4C15 (BioGRID) [PMID 30804502]; H4C16 (BioGRID) [PMID 30804502]; H4C2 (BioGRID) [PMID 30804502]; H4C3 (BioGRID) [PMID 30804502]; H4C4 (BioGRID) [PMID 30804502]; H4C5 (BioGRID) [PMID 30804502]; H4C6 (BioGRID) [PMID 30804502]; H4C8 (BioGRID) [PMID 30804502]; H4C9 (BioGRID) [PMID 30804502]; HCFC1 (BioGRID) [PMID 24981860]; HCFC2 (BioGRID) [PMID 24981860]; HEXIM1 (HPRD) [PMID 17500065]; HNF1A (IntAct/BioGRID) [PMID 35140242]; HNF1B (IntAct/BioGRID) [PMID 35140242]; HNF4A (IntAct/BioGRID) [PMID 35140242].
PAXIP1 interacts with HNRNPH1 (BioGRID) [PMID 26760575]; HNRNPLL (BioGRID) [PMID 22990118]; HP1BP3 (BioGRID) [PMID 22990118]; HSPA14 (BioGRID) [PMID 22990118]; HSPA1A (BioGRID) [PMID 33961781]; HSPA1B (BioGRID) [PMID 33961781]; HSPA2 (BioGRID) [PMID 33961781]; HSPA4L (BioGRID) [PMID 22990118]; HSPA7 (BioGRID) [PMID 33961781]; INTS7 (BioGRID) [PMID 22990118]; IRF4 (IntAct/BioGRID) [PMID 35140242]; KDM1B (BioGRID) [PMID 20670891]; KDM6A (IntAct/DIP/BioGRID) [PMID 17178841, 17500065, 17761849, 17925232, 19047629, 19433796 and 2 more]; KIF2C (BioGRID) [PMID 22990118]; KLF4 (IntAct/BioGRID) [PMID 35140242]; KLF5 (IntAct/BioGRID) [PMID 35140242]; KMT2A (BioGRID) [PMID 24981860]; KMT2B (DIP/BioGRID/HPRD) [PMID 17500065, 19047629, 19433796, 24981860]; KMT2C (IntAct/DIP/BioGRID/HPRD) [PMID 17500065, 17925232, 19047629, 19433796, 24981860]; KMT2D (IntAct/BioGRID) [PMID 17178841, 17500065, 17925232, 24981860]; KRI1 (BioGRID) [PMID 22990118]; KRR1 (BioGRID) [PMID 22990118]; LACTB (BioGRID) [PMID 22990118]; LARP1 (BioGRID) [PMID 22990118]; LARP7 (BioGRID) [PMID 22990118].
PAXIP1 interacts with LDHA (BioGRID) [PMID 22990118]; LDHB (BioGRID) [PMID 22990118]; LGALS3 (BioGRID) [PMID 22990118]; LHX2 (IntAct/BioGRID) [PMID 35140242]; LHX3 (IntAct/BioGRID) [PMID 35140242]; LHX4 (IntAct/BioGRID) [PMID 35140242]; LHX6 (IntAct/BioGRID) [PMID 35140242]; LIMA1 (BioGRID) [PMID 22990118]; LUC7L2 (BioGRID) [PMID 22990118]; LYAR (BioGRID) [PMID 22990118]; MAP4K4 (BioGRID) [PMID 22990118]; MAPRE2 (IntAct/BioGRID) [PMID 22990118, 25416956]; MAST1 (IntAct/BioGRID) [PMID 21163940]; MATR3 (IntAct) [PMID 17178841]; MCM6 (BioGRID) [PMID 22990118]; MDC1 (BioGRID) [PMID 22990118]; MED23 (IntAct/BioGRID) [PMID 25281560]; MEN1 (BioGRID) [PMID 24981860]; MOB4 (BioGRID) [PMID 22990118]; MRE11 (BioGRID) [PMID 17500065, 35831314]; MRM3 (BioGRID) [PMID 22990118]; MRPL33 (BioGRID) [PMID 22990118]; MT-ND1 (BioGRID) [PMID 22990118]; MT2A (BioGRID) [PMID 22990118]; MTIF3 (BioGRID) [PMID 22990118].
PAXIP1 interacts with MTNR1A (IntAct/BioGRID) [PMID 26514267]; MYB (IntAct/BioGRID) [PMID 35140242]; MYL12A (BioGRID) [PMID 22990118]; MYO1D (BioGRID) [PMID 22990118]; MYOD1 (IntAct/BioGRID) [PMID 35140242]; NANOG (BioGRID) [PMID 26687479]; NBN (BioGRID) [PMID 17500065, 35831314]; NCAPD2 (BioGRID) [PMID 22990118]; NCAPD3 (BioGRID) [PMID 22990118]; NCAPG (BioGRID) [PMID 22990118]; NCOA6 (IntAct/DIP/BioGRID/HPRD) [PMID 17178841, 17500065, 17925232, 19047629, 19433796, 24981860]; NFIA (IntAct/BioGRID) [PMID 35140242]; NFIB (IntAct/BioGRID) [PMID 35140242]; NFIC (IntAct/BioGRID) [PMID 35140242]; NFIX (IntAct/BioGRID) [PMID 35140242]; NME4 (BioGRID) [PMID 22990118]; NOL7 (BioGRID) [PMID 22990118]; NOM1 (BioGRID) [PMID 22990118]; NOP14 (BioGRID) [PMID 22939629, 22990118]; NOP2 (BioGRID) [PMID 22990118]; NOP9 (BioGRID) [PMID 22990118]; NOS3 (BioGRID) [PMID 21163940]; NPC2 (BioGRID) [PMID 22990118]; NR3C1 (BioGRID) [PMID 31182584]; NUPR1 (BIND/HPRD) [PMID 11940591].
PAXIP1 interacts with NXT1 (IntAct/BioGRID) [PMID 25416956, 33961781]; OGA (BioGRID) [PMID 22990118]; PAGR1 (IntAct/BioGRID/HPRD) [PMID 17178841, 17500065, 19124460, 23508102, 24981860, 33961781]; PAX2 (IntAct/BioGRID/HPRD) [PMID 10908331, 35140242]; PAX6 (IntAct/BioGRID) [PMID 35140242]; PAX7 (IntAct/BioGRID) [PMID 35140242]; PAX8 (IntAct/BioGRID) [PMID 35140242]; PAX9 (IntAct/BioGRID) [PMID 35140242]; PCBP2 (BioGRID) [PMID 22990118]; PCYT1B (BioGRID) [PMID 21163940]; PDCD11 (BioGRID) [PMID 22990118]; PELO (BioGRID) [PMID 22990118]; PER1 (BioGRID) [PMID 22990118]; PGAM5 (BioGRID) [PMID 22990118]; PGGHG (BioGRID) [PMID 22990118]; PGM1 (BioGRID) [PMID 22990118]; PHAX (BioGRID) [PMID 22990118]; PHB2 (BioGRID) [PMID 22990118]; PIAS1 (BioGRID) [PMID 22990118]; PIAS2 (BioGRID) [PMID 22990118]; PKP4 (BioGRID) [PMID 22990118]; PLCD1 (BioGRID) [PMID 22990118]; PLEKHA4 (BioGRID) [PMID 31091453]; PML (HPRD) [PMID 11940591]; POLR1E (BioGRID) [PMID 22990118].
PAXIP1 interacts with POM121 (IntAct/BioGRID) [PMID 25416956]; POM121C (BioGRID) [PMID 25416956]; POU5F1 (BioGRID) [PMID 26687479]; PPARG (IntAct/BioGRID) [PMID 24368734, 35140242]; PPHLN1 (BioGRID) [PMID 22990118]; PPIA (BioGRID) [PMID 22990118]; PPIH (BioGRID) [PMID 22990118]; PPP1CC (BioGRID) [PMID 22990118]; PPP1R12A (BioGRID) [PMID 22990118]; PPP2CA (BioGRID) [PMID 22990118]; PPP2R5C (BioGRID) [PMID 22990118]; PPP6R3 (BioGRID) [PMID 35831314]; PRDX6 (BioGRID) [PMID 22990118]; PRMT5 (BioGRID) [PMID 17925232, 35831314]; PRPF40A (BioGRID) [PMID 22990118]; PRPF8 (BioGRID) [PMID 35831314]; PRPSAP1 (BioGRID) [PMID 22990118]; PSMA6 (BioGRID) [PMID 22990118]; RAB3GAP1 (BioGRID) [PMID 22990118]; RAB3GAP2 (BioGRID) [PMID 22990118]; RACK1 (BioGRID) [PMID 22990118]; RAD50 (BioGRID) [PMID 17500065, 17925232, 35831314]; RBBP5 (IntAct/DIP/BioGRID/HPRD) [PMID 17178841, 17500065, 17925232, 19047629, 19433796, 23508102 and 4 more]; RBBP7 (BioGRID) [PMID 22990118]; RBM25 (BioGRID) [PMID 22990118].
PAXIP1 interacts with RFC2 (BioGRID) [PMID 22990118]; RFC4 (BioGRID) [PMID 22990118]; RNF32 (BioGRID) [PMID 21163940]; RPA1 (BioGRID) [PMID 22990118]; RPL12 (BioGRID) [PMID 22990118]; RPS20 (BioGRID) [PMID 22990118]; RPS27A (BioGRID) [PMID 21163940]; RUNX1 (BioGRID) [PMID 28533407]; S100A2 (BioGRID) [PMID 33961781]; S100A8 (BioGRID) [PMID 22990118]; SCAMP5 (BioGRID) [PMID 21163940]; SCCPDH (BioGRID) [PMID 22990118]; SELENOV (BioGRID) [PMID 22990118]; SETD1A (BioGRID) [PMID 24981860]; SETD1B (BioGRID) [PMID 24981860]; SH3GL2 (IntAct/BioGRID) [PMID 21163940]; SKA3 (BioGRID) [PMID 22990118]; SLC1A5 (BioGRID) [PMID 22990118]; SLX4 (BioGRID) [PMID 37071664]; SMAD2 (BIND/IntAct/BioGRID) [PMID 15231748]; SMC1A (BioGRID) [PMID 17925232]; SMC2 (BioGRID) [PMID 22990118]; SMC3 (BioGRID) [PMID 17925232]; SMG7 (BioGRID) [PMID 29395067]; SNRNP70 (BioGRID) [PMID 22990118].
PAXIP1 interacts with SNRPD3 (BioGRID) [PMID 22990118]; SNW1 (IntAct) [PMID 20467437]; SNX3 (BioGRID) [PMID 22990118]; SOX10 (IntAct/BioGRID) [PMID 35140242]; SOX15 (IntAct/BioGRID) [PMID 35140242]; SOX17 (IntAct/BioGRID) [PMID 35140242]; SOX2 (IntAct/BioGRID) [PMID 35140242]; SOX30 (BioGRID) [PMID 22990118]; SOX7 (IntAct) [PMID 35016035]; SOX9 (IntAct/BioGRID) [PMID 35140242]; SP7 (IntAct/BioGRID) [PMID 35140242]; SPAG4 (BioGRID) [PMID 22990118]; SPATA18 (BioGRID) [PMID 22990118]; SPOUT1 (BioGRID) [PMID 22990118]; SRP9 (BioGRID) [PMID 22990118]; SRPK1 (BioGRID) [PMID 22990118]; SRRM1 (BioGRID) [PMID 16159877]; SRRM2 (BioGRID) [PMID 22990118]; SRSF1 (BioGRID) [PMID 22990118]; SRSF10 (BioGRID) [PMID 22990118]; SRSF2 (BioGRID) [PMID 22990118]; SRSF4 (BioGRID) [PMID 22990118]; SRSF5 (BioGRID) [PMID 22990118]; SRSF7 (BioGRID) [PMID 22990118]; SRSF9 (BioGRID) [PMID 22990118].
PAXIP1 interacts with SSB (BioGRID) [PMID 22990118]; STAU1 (BioGRID) [PMID 22990118]; STOML2 (BioGRID) [PMID 22990118]; STRAP (BioGRID) [PMID 22990118]; STRN (BioGRID) [PMID 22990118]; STRN4 (BioGRID) [PMID 22990118]; SUGT1 (BioGRID) [PMID 22990118]; SUZ12 (BioGRID) [PMID 22990118]; SVIL (BioGRID) [PMID 33961781]; TADA2A (BioGRID) [PMID 22990118]; TARDBP (BioGRID) [PMID 22990118]; TBR1 (IntAct/BioGRID) [PMID 35140242]; TBXT (IntAct/BioGRID) [PMID 35140242]; TCN2 (IntAct/BioGRID) [PMID 21163940]; TEAD1 (IntAct/BioGRID) [PMID 35140242]; TECR (BioGRID) [PMID 21163940]; THRAP3 (BioGRID) [PMID 22990118]; TIPARP (BioGRID) [PMID 35439318]; TLX1 (IntAct/BioGRID) [PMID 35140242]; TLX2 (IntAct/BioGRID) [PMID 35140242]; TLX3 (IntAct/BioGRID) [PMID 35140242]; TM2D3 (BioGRID) [PMID 22990118]; TMEM120A (BioGRID) [PMID 22990118]; TMPO (BioGRID) [PMID 22990118]; TNIP2 (BioGRID) [PMID 27609421].
PAXIP1 interacts with TOP3B (BioGRID) [PMID 35748872]; TP53 (IntAct/DIP/BioGRID) [PMID 19433796, 32807901]; TP53BP1 (IntAct/DIP/BioGRID/HPRD) [PMID 14576432, 15456759, 17500065, 17925232, 19433796, 26344197 and 2 more]; TPM3 (BioGRID) [PMID 22990118]; TRA2A (BioGRID) [PMID 22990118]; TRA2B (BioGRID) [PMID 22990118]; TRAPPC8 (BioGRID) [PMID 22990118]; TUBB2B (BioGRID) [PMID 35831314]; U2SURP (BioGRID) [PMID 22990118]; UIMC1 (BioGRID) [PMID 22990118]; UMPS (IntAct/BioGRID) [PMID 21163940]; UTY (DIP) [PMID 19047629, 19433796]; VIRMA (BioGRID) [PMID 29507755]; VPS45 (HPRD) [PMID 17500065]; WDHD1 (BioGRID) [PMID 22990118]; WDR18 (BioGRID) [PMID 22990118]; WDR48 (BioGRID) [PMID 22990118]; WDR5 (IntAct/DIP/BioGRID) [PMID 17178841, 17500065, 17925232, 19047629, 19124460, 19433796 and 6 more]; WDR82 (BioGRID) [PMID 20516061, 35831314]; WEE1 (BioGRID) [PMID 22990118, 27196765]; XAGE1A (BioGRID) [PMID 22990118]; XAGE1B (BioGRID) [PMID 22990118]; XPO1 (BioGRID) [PMID 26673895]; XRCC6 (BioGRID) [PMID 22990118]; YBX1 (BioGRID) [PMID 22990118].
PAXIP1 interacts with YBX3 (BioGRID) [PMID 22990118]; ZBTB8A (IntAct/BioGRID) [PMID 16189514]; ZBTB8B (HPRD) [PMID 16189514]; ZNF251 (BioGRID) [PMID 22990118]; ZNF280B (BioGRID) [PMID 22990118]; ZNF622 (BioGRID) [PMID 22990118].
PAXIP1 is affected by zinc(2+) (IntAct) [PMID 14681455, 17500065, 22266653, 23508102, 25998713, 26886794 and 1 more].
PAXIP1 is in a complex with ASH2L (IntAct/CORUM) [PMID 14681455, 17500065, 17761849, 22266653, 23508102, 24486544 and 3 more]; BLM (CORUM) [PMID 17500065]; DPY30 (IntAct/CORUM) [PMID 14681455, 17500065, 22266653, 23508102, 25998713, 26886794 and 1 more]; KDM6A (IntAct/CORUM) [PMID 14681455, 17500065, 17761849, 22266653, 23508102, 25998713 and 2 more]; KMT2B (CORUM) [PMID 17500065]; KMT2C (IntAct/CORUM) [PMID 14681455, 17500065, 17761849, 22266653, 23508102, 25998713 and 2 more]; KMT2D (IntAct/CORUM) [PMID 14681455, 17500065, 17761849, 22266653, 23508102, 24486544 and 3 more]; MRE11 (CORUM) [PMID 17500065]; N4BP2 (CORUM) [PMID 17761849]; NBN (CORUM) [PMID 17500065]; NCOA6 (IntAct/CORUM) [PMID 14681455, 17500065, 17761849, 22266653, 23508102, 25998713 and 2 more]; PAGR1 (IntAct/CORUM) [PMID 14681455, 17500065, 22266653, 23508102, 25998713, 26886794 and 1 more]; PITX2 (CORUM) [PMID 24486544]; PPP6R3 (CORUM) [PMID 17761849]; PROSER1 (CORUM) [PMID 17761849]; RAD50 (CORUM) [PMID 17500065]; RBBP5 (IntAct/CORUM) [PMID 14681455, 17500065, 17761849, 22266653, 23508102, 24486544 and 3 more]; TP53BP1 (CORUM) [PMID 17500065]; WDR5 (IntAct/CORUM) [PMID 14681455, 17500065, 17761849, 22266653, 23508102, 25998713 and 2 more]; ZNF281 (CORUM) [PMID 17761849].